Organism: Drosophila melanogaster
Source: Alliance of Genome Resources disease annotations
Evidence codes: IEA electronic annotation

Associated genes (2):
- smal (smoke alarm): implicated via orthology, IEA based on DDR2 (Hsa)
- Ddr (Discoidin domain receptor): implicated via orthology, IEA based on DDR2 (Hsa)

Disease: adenosquamous gallbladder carcinoma
A gallbladder carcinoma that derives from squamous cells and gland-like cells.
Identifier: DOID:5627
Synonyms: adenosquamous carcinoma of gallbladder; adenosquamous carcinoma of the gallbladder
Parent terms: is a adenosquamous carcinoma; is a gallbladder carcinoma
